Gene set: TG(24:1(15Z)/20:4(8Z,11Z,14Z,17Z)/20:4(5Z,8Z,11Z,14Z))
Species: Homo sapiens
Database: Harmonizome dataset HMDB Metabolites of Enzymes
Link: http://www.hmdb.ca/metabolites/HMDB52322
Set type: metabolite
Association: protein-metabolite associations by manual literature curation
Measurement: association by literature curation

Genes (34):
LIPA, APOA1, APOC3, MOGAT1, CPT2, LIPG, CETP, DGAT2, APOE, DGAT1, LIPF, CPT1A, APOA5, PNLIPRP1, LIPE, CD36, PLB1, CES1, CEL, APOA4, MGLL, PNLIP, PNPLA3, PNPLA4, LIPC,
P4HB, CPT1B, MOGAT2, MTTP, LPL, MOGAT3, PNLIPRP2, APOB, SLC27A1
